Organism: Bos taurus
Source: Gene Ontology annotations
Aspect: cellular component
Evidence codes: IEA electronic annotation

Genes annotated directly (1):
- RNMT (RNA guanine-7 methyltransferase): part of, IEA

GO term: mRNA cap methyltransferase RNMT:RAMAC complex
A protein complex that consists of RNA guanine-7 methyltransferase (RNMT) and RNA guanine-7 methyltransferase activating subunit (RAMAC) and is involved in mRNA cap methylation.
Identifier: GO:0160130
Parent terms: is a methyltransferase complex
